Organism: Pseudomonas aeruginosa PAO1
Source: Gene Ontology annotations
Aspect: biological process
Evidence codes: IBA biological aspect of ancestor

Genes annotated directly (1):
- pqsL (monooxygenase): involved in, IBA

GO term: 3-(3-hydroxy)phenylpropionate catabolic process
The chemical reactions and pathways resulting in the breakdown of 3-(3-hydroxy)phenylpropionate, a hydroxylated derivative of phenylpropionate.
Identifier: GO:0019622
Synonyms: 3-(3-hydroxy)phenylpropionate breakdown; 3-(3-hydroxy)phenylpropionate catabolism; 3-(3-hydroxy)phenylpropionate degradation
Parent terms: is a alcohol catabolic process; is a monocarboxylic acid catabolic process
